toll-like receptor TLR6:TLR2 signaling pathway
Homo sapiens, Gene Ontology annotations

The series of molecular signals initiated by a ligand binding of a heterodimeric TLR6:TLR2 complex, followed by transmission of the signal by the activated receptor, and ending with the regulation of a downstream cellular process, e.g. transcription.

Identifier: GO:0038124
Synonyms: TLR2:TLR6 signaling pathway; toll-like receptor TLR6:TLR2 signalling pathway
Parent terms: is a toll-like receptor signaling pathway
Aspect: biological process
Evidence codes: IDA direct assay

Genes annotated directly (4):
- MYD88 (MYD88 innate immune signal transduction adaptor): involved in, IDA PMID:36964784
- RELA (RELA proto-oncogene, NF-kB subunit): involved in, IDA PMID:27708357
- TLR2 (toll like receptor 2): involved in, IDA PMID:16880211; IDA (part of antibacterial innate immune response) PMID:20406817; IDA PMID:23626692
- TLR6 (toll like receptor 6): involved in, IDA PMID:16880211; IDA (part of antibacterial innate immune response) PMID:20406817; IDA PMID:23626692

Complexes and other annotated entities (1):
- TLR2-TLR6 toll-like receptor complex: involved in, IDA (part of antibacterial innate immune response) PMID:20406817; IDA PMID:23626692
